# MAZ (MYC associated zinc finger protein) (part 7 of 7)

Organism: Homo sapiens
Source: GTRD 20.06
Method: at least one ChIP-seq meta-cluster of the factor in the promoter, -1000 to +100 bp from the transcription start site

Bound genes, continued:
SLC47A2 SLC48A1 SLC49A4 SLC4A10 SLC4A11 SLC4A1AP SLC4A2 SLC4A3 SLC4A4 SLC4A5 SLC4A7 SLC4A8 SLC4A8-AS1 SLC50A1 SLC52A2 SLC52A3 SLC5A1 SLC5A2 SLC5A3 SLC5A4 SLC5A4-AS1 SLC5A5 SLC5A6 SLC5A7 SLC5A9
SLC60A1 SLC60A2 SLC60A2-DT SLC61A1 SLC66A1 SLC66A2 SLC66A3 SLC67A1 SLC67A2 SLC68A1 SLC6A1 SLC6A12 SLC6A13 SLC6A15 SLC6A16 SLC6A17 SLC6A2 SLC6A20 SLC6A4 SLC6A5 SLC6A6 SLC6A8 SLC6A9 SLC71A1 SLC71A2
SLC71A3P SLC75A1 SLC7A1 SLC7A11-AS1 SLC7A2 SLC7A3 SLC7A5 SLC7A5P1 SLC7A6 SLC7A6OS SLC7A7 SLC7A8 SLC8A2 SLC8B1 SLC9A1 SLC9A2 SLC9A3-OT1 SLC9A5 SLC9A6 SLC9A7 SLC9A8 SLC9B1 SLC9B2 SLC9D1 SLCO1B3
SLCO1B3-SLCO1B7 SLCO2A1 SLCO3A1 SLCO4A1 SLCO4C1 SLCO5A1 SLEAR SLF2 SLFN11 SLFN12 SLFN12L SLFN13 SLFN5 SLIRP SLIRP-OT1 SLIT1 SLIT2 SLIT3 SLITRK1 SLITRK3 SLITRK5 SLK SLMAP SLPI SLTM
SLU7 SLX4 SLX4IP SLX9 SMAD1 SMAD2 SMAD3 SMAD3-AS1 SMAD4 SMAD5 SMAD6 SMAD7 SMAD9 SMAGP SMAP1 SMAP2 SMARCA1 SMARCA2 SMARCA4 SMARCAD1 SMARCAD1-DT SMARCAL1 SMARCC1 SMARCC2 SMARCD1
SMARCD2 SMARCD3 SMARCE1 SMARCE1P7 SMC1A SMC2 SMC3 SMC4 SMC5 SMC6 SMCHD1 SMCO4 SMCR8 SMDT1 SMG1 SMG1P1 SMG1P3 SMG1P5 SMG1P7 SMG5 SMG6 SMG7 SMG7-AS1 SMG8 SMG9
SMIM1 SMIM10 SMIM10L2A SMIM10L2B SMIM12 SMIM13 SMIM14 SMIM14-DT SMIM15 SMIM19 SMIM2-AS1 SMIM20 SMIM22 SMIM23 SMIM24 SMIM26 SMIM29 SMIM32 SMIM35 SMIM43 SMIM45 SMIM47 SMIM7 SMKR1 SMNDC1
SMO SMOC1 SMOC2 SMOX SMPD1 SMPD2 SMPD3 SMPD4 SMPD4BP SMPD4P1 SMPDL3B SMS SMTN SMTNL2 SMU1 SMUG1 SMUG1-AS1 SMURF2 SMYD1 SMYD2 SMYD3 SMYD4 SMYD5 SNAI1 SNAI2
SNAI3 SNAI3-AS1 SNAP23 SNAP25 SNAP25-AS1 SNAP29 SNAP47 SNAP91 SNAPC1 SNAPC2 SNAPC3 SNAPC4 SNAPC5 SNAPIN SNCA SNCAIP SNCB SNCG SND1 SNED1 SNF8 SNHG1 SNHG10 SNHG11 SNHG12
SNHG15 SNHG16 SNHG17 SNHG19 SNHG20 SNHG21 SNHG25 SNHG26 SNHG28 SNHG29 SNHG3 SNHG31 SNHG32 SNHG33 SNHG35 SNHG4 SNHG5 SNHG7 SNHG8 SNIP1 SNN SNORA11F SNORA13 SNORA14B SNORA16A
SNORA17B SNORA21 SNORA24 SNORA26 SNORA28 SNORA31 SNORA38B SNORA40 SNORA40C SNORA41B SNORA48 SNORA49 SNORA50C SNORA57 SNORA58B SNORA60 SNORA61 SNORA71A SNORA73A SNORA74D SNORA78 SNORA80B SNORA80D SNORA9 SNORA9B
SNORC SNORD100 SNORD101 SNORD104 SNORD107 SNORD110 SNORD112 SNORD115-15 SNORD115-27 SNORD115-9 SNORD116-14 SNORD118 SNORD124 SNORD12B SNORD12C SNORD13 SNORD15A SNORD18B SNORD1C SNORD2 SNORD25 SNORD26 SNORD27 SNORD3J SNORD42B
SNORD43 SNORD45C SNORD46 SNORD48 SNORD50B SNORD52 SNORD54 SNORD55 SNORD58A SNORD58B SNORD60 SNORD61 SNORD63B SNORD65C SNORD69 SNORD73B SNORD82 SNORD84 SNORD88A SNORD90 SNORD92 SNORD93 SNORD95 SNPH SNRK
SNRNP200 SNRNP25 SNRNP27 SNRNP35 SNRNP40 SNRNP48 SNRNP70 SNRPA SNRPA1 SNRPA1-DT SNRPB SNRPB2 SNRPC SNRPCP8 SNRPD1 SNRPD2 SNRPD3 SNRPE SNRPF SNRPF-DT SNRPN SNTA1 SNTB1 SNTB2 SNTG1
SNTG2 SNTG2-AS1 SNU13 SNUPN SNURF SNX1 SNX10 SNX10-AS1 SNX11 SNX12 SNX13 SNX14 SNX15 SNX16 SNX17 SNX18 SNX2 SNX21 SNX22 SNX24 SNX25 SNX25P1 SNX27 SNX29 SNX29P2
SNX3 SNX30 SNX30-DT SNX31 SNX32 SNX33 SNX4 SNX5 SNX6 SNX7 SNX8 SNX9 SOAT1 SOBP SOCS1 SOCS2 SOCS2-AS1 SOCS3 SOCS3-DT SOCS4 SOCS5 SOCS5P3 SOCS6 SOCS7 SOD1
SOD1P1 SOD2 SON SORBS1 SORBS2 SORBS2-AS1 SORBS3 SORCS1 SORCS2 SORD SORL1 SORT1 SOS1 SOS2 SOST SOWAHA SOWAHB SOWAHC SOX12 SOX13 SOX18 SOX2 SOX2-OT SOX21 SOX21-AS1
SOX30 SOX5 SOX6 SOX7 SOX8 SOX9 SOX9-AS1 SP1 SP100 SP110 SP140 SP140L SP2 SP3 SP4 SP5 SP6 SP7 SP8 SP9 SPA17 SPACA5 SPACA6 SPACA7 SPACA9
SPACDR SPAG1 SPAG16 SPAG17 SPAG4 SPAG5 SPAG7 SPAG9 SPARC SPART SPART-AS1 SPAST SPATA1 SPATA12 SPATA13 SPATA13-AS1 SPATA17 SPATA18 SPATA2 SPATA20 SPATA22 SPATA24 SPATA2L SPATA31J1 SPATA33
SPATA4 SPATA6 SPATA6L SPATA7 SPATC1 SPATS1 SPATS2 SPATS2L SPC24 SPC25 SPCS1 SPCS2 SPCS3 SPDL1 SPDYA SPDYE4 SPECC1 SPECC1-DT SPECC1L SPECC1L-ADORA2A SPEF1 SPEF2 SPEG SPEN SPESP1
SPG11 SPG21 SPHK1 SPHK2 SPIB SPICP4 SPIDR SPIN1 SPIN2B SPIN3 SPIN4 SPINDOC SPINK2 SPINK8 SPINT1 SPINT1-AS1 SPINT2 SPIRE1 SPIRE2 SPMAP2L SPMIP10 SPMIP11 SPMIP4 SPMIP5 SPMIP8
SPNS1 SPNS2 SPO11 SPOCD1 SPOCK1 SPOCK2 SPOCK3 SPON1 SPOP SPOUT1 SPP1 SPPL2A SPPL3 SPR SPRED1 SPRED2 SPRED3 SPRING1 SPRTN SPRY1 SPRY2 SPRY3 SPRY4 SPRYD3 SPRYD4
SPRYD7 SPSB1 SPSB3 SPSB4 SPTAN1 SPTB SPTBN1 SPTBN4 SPTLC1 SPTLC2 SPTSSA SPTSSB SPTY2D1 SPX SPZ1 SQLE SQLE-DT SQOR SQSTM1 SRBD1 SRC SRCAP SRCAP-AS1 SRCIN1 SRD5A1
SRD5A3 SRD5A3-AS1 SREBF1 SREBF2 SREK1 SREK1IP1 SREK1IP1P2 SRF SRFBP1 SRGAP1 SRGAP2 SRGAP2C SRGAP3 SRI SRM SRP14 SRP14-DT SRP19 SRP54 SRP72 SRP72P1 SRP9 SRPK1 SRPK2 SRPK3
SRPRA SRPX SRR SRRD SRRM1 SRRM2 SRRM2-AS1 SRRM3 SRRM5 SRRT SRSF1 SRSF10 SRSF11 SRSF12 SRSF2 SRSF3 SRSF4 SRSF5 SRSF6 SRSF7 SRSF9 SRXN1 SS18 SS18L1 SS18L2
SSB SSBP1 SSBP2 SSBP3 SSBP4 SSC4D SSC5D SSH1 SSH2 SSH3 SSMEM1 SSNA1 SSPOP SSR1 SSR2 SSR3 SSR4 SSR4P1 SSRP1 SST SSTR2 SSTR3 SSTR5 SSTR5-AS1 SSU72
SSU72-AS1 SSUH2 SSX2IP SSX3 ST13 ST13P12 ST13P15 ST13P19 ST13P20 ST18 ST20 ST20-MTHFS ST3GAL1 ST3GAL2 ST3GAL3 ST3GAL4 ST3GAL5 ST3GAL6 ST6GAL1 ST6GAL2 ST6GALNAC1 ST6GALNAC2 ST6GALNAC4 ST6GALNAC6 ST7-AS1
ST7-OT4 ST7L ST8SIA1 ST8SIA2 ST8SIA4 ST8SIA5 ST8SIA5-DT STAC STAC2 STAC3 STAG1 STAG1-DT STAG2 STAG3 STAG3L3 STAG3L5P STAM2 STAMBP STAMBPL1 STAP2 STAR STARD10 STARD13 STARD3 STARD3NL
STARD4 STARD5 STARD6 STARD7 STARD8 STARD9 STAT1 STAT2 STAT3 STAT4 STAT4-AS1 STAT5A STAT5B STAT6 STAU1 STAU2 STC1 STC2 STEAP1 STEAP2 STEAP2-AS1 STEAP3 STIL STIM1 STIM2
STIM2-AS1 STIMATE STIMATE-MUSTN1 STING1 STIP1 STK10 STK11 STK11IP STK17A STK17B STK24 STK25 STK26 STK3 STK31 STK32A STK32B STK32C STK33 STK35 STK36 STK38 STK38L STK4 STK4-DT
STK40 STKLD1 STMN1 STMN3 STMN4 STMND1 STMP1 STN1 STOM STOML1 STOML2 STON1 STON1-GTF2A1L STON2 STOX1 STOX2 STPG1 STPG2 STPG3 STRA6 STRADA STRADB STRAP STRBP STRC
STRIP1 STRIP2 STRN STRN3 STRN4 STT3A STT3A-AS1 STT3B STUB1 STUB1-DT STUM STX10 STX11 STX12 STX16 STX16-NPEPL1 STX17 STX18 STX18-AS1 STX19 STX1B STX2 STX3 STX4 STX5
STX5-DT STX6 STX7 STX8 STXBP1 STXBP2 STXBP3 STXBP4 STXBP5 STXBP5-AS1 STXBP5L STXBP6 STYK1 STYX STYXL1 STYXL2 SUB1 SUCLA2 SUCLA2-AS1 SUCLG1 SUCLG2 SUCLG2-DT SUCO SUDS3 SUFU
SUGCT SUGP1 SUGP2 SUGT1 SUGT1-DT SUGT1P1 SUGT1P3 SUGT1P4-STRA6LP SUGT1P4-STRA6LP-CCDC180 SULF1 SULF2 SULT1A1 SULT1A2 SULT1C2 SULT1C2P2 SULT1C4 SULT1C5P SULT2A1 SULT4A1 SUMF2 SUMO1 SUMO2 SUMO2P12 SUN1 SUN2
SUN5 SUOX SUPT16H SUPT20H SUPT3H SUPT4H1 SUPT5H SUPT6H SUPT7L SUPV3L1 SURF1 SURF2 SURF4 SURF6 SUSD1 SUSD2 SUSD4 SUSD5 SUSD6 SUV39H1 SUV39H2 SUZ12 SV2A SV2B SV2C
SVBP SVEP1 SVIL SVIL-AS1 SVIP SVOP SVOPL SWAP70 SWI5 SWT1 SYAP1 SYBU SYCE1L SYCE2 SYCE3 SYCN SYCP1 SYCP2 SYCP2L SYDE1 SYDE2 SYF2 SYK SYMPK SYN1
SYN2 SYN3 SYNC SYNCRIP SYNDIG1 SYNDIG1L SYNE1 SYNE2 SYNE3-AS1 SYNGAP1 SYNGR1 SYNGR2 SYNGR3 SYNGR4 SYNJ1 SYNJ2 SYNM SYNPO SYNPO2 SYNPO2L SYNRG SYP SYP-AS1 SYPL1 SYPL2
SYS1 SYS1-DBNDD2 SYT11 SYT12 SYT14 SYT15 SYT16 SYT17 SYT2 SYT3 SYT4 SYT5 SYT7 SYT8 SYT9 SYTL1 SYTL2 SYTL3 SYTL4 SYVN1 SZRD1 SZT2 TAAR2 TAB1 TAB2
TAB2-AS1 TAB3 TAC1 TAC3 TACC1 TACC2 TACC3 TACO1 TACR1 TACR2 TACR3 TADA1 TADA2A TADA2B TADA3 TAF1 TAF10 TAF11 TAF12 TAF13 TAF15 TAF1A-AS1 TAF1B TAF1C TAF1D
TAF2 TAF3 TAF4 TAF4B TAF5 TAF5L TAF5LP1 TAF6 TAF6L TAF7 TAF8 TAF9 TAF9B TAFA2 TAFA4 TAFA5 TAFAZZIN TAGAP-AS1 TAGLN TAGLN2 TAGLN2P2 TAL1 TALDO1 TAMALIN TAMM41
TANC1 TANC2 TANGO2 TANGO6 TANK TAOK1 TAOK2 TAOK3 TAP1 TAP2 TAPBP TAPT1 TAPT1-AS1 TARBP1 TARBP2 TARDBP TARID TARS1 TARS2 TARS3 TAS1R1 TAS2R62P TASOR TASOR2 TASP1
TAT TAT-AS1 TATDN1 TATDN2 TATDN3 TAX1BP1 TAX1BP1-AS1 TAX1BP3 TBC1D1 TBC1D10A TBC1D10B TBC1D10C TBC1D12 TBC1D13 TBC1D14 TBC1D15 TBC1D16 TBC1D17 TBC1D19 TBC1D2 TBC1D20 TBC1D22A TBC1D22B TBC1D23 TBC1D24
TBC1D25 TBC1D26 TBC1D2B TBC1D30 TBC1D31 TBC1D32 TBC1D4 TBC1D5 TBC1D8 TBC1D8-AS1 TBC1D8B TBC1D9 TBC1D9B TBCA TBCB TBCC TBCCD1 TBCD TBCEL TBCK TBK1 TBKBP1 TBL1X TBL1XR1 TBL2
TBL3 TBP TBPL1 TBPL2 TBR1 TBX1 TBX18 TBX2 TBX20 TBX21 TBX3 TBX5 TBX6 TBXA2R TBXAS1 TBXT TC2N TCAF1 TCAIM TCAM1P TCAP TCEA1 TCEA2 TCEAL2 TCEAL3
TCEAL4 TCEAL7 TCEAL8 TCEAL9 TCEANC TCEANC2 TCERG1 TCERG1L TCF12 TCF15 TCF19 TCF20 TCF25 TCF3 TCF4 TCF7 TCF7L1 TCF7L2 TCFL5 TCHP TCIRG1 TCL1A TCN2 TCOF1 TCP1
TCP11 TCP11L1 TCP11L2 TCP1P3 TCTA TCTN1 TCTN2 TCTN3 TDG TDH TDH-AS1 TDP1 TDP2 TDRD10 TDRD15 TDRD3 TDRD5 TDRD7 TDRKH TDRKH-AS1 TDRP TEAD1 TEAD2 TEAD3 TEAD4
TEC TECPR1 TECPR2 TECR TECTB TEDC1 TEDC2 TEDC2-AS1 TEDDM1 TEF TEFM TEKT1 TEKT2 TEKT3 TEKTL1 TELO2 Telomerase-vert TEN1 TEN1-CDK3 TENM2 TENM3 TENM4 TENT2 TENT4A TENT4B
TENT5A TENT5B TENT5C TENT5C-DT TENT5D TEP1 TEPSIN TERC TERF1 TERF2 TERT TES TESC TESK1 TESK2 TESMIN TESPA1 TET1 TET2 TET3 TEX10 TEX11 TEX13D TEX14 TEX14BP
TEX19 TEX2 TEX22 TEX26-AS2 TEX261 TEX264 TEX38 TEX41 TEX46 TEX51 TEX9 TFAM TFAP2A TFAP2C TFAP4 TFB1M TFCP2 TFDP1 TFDP2 TFE3 TFEB TFG TFIP11 TFIP11-DT TFPI
TFPI2 TFPT TFRC TG TGDS TGFA TGFB1 TGFB1I1 TGFB2 TGFB3 TGFBI TGFBR1 TGFBR2 TGFBR3 TGFBR3L TGIF1 TGIF2 TGIF2-RAB5IF TGILR TGM2 TGM3 TGM4 TGM5 TGOLN2 TGS1
THADA THAP1 THAP10 THAP11 THAP12 THAP2 THAP3 THAP3P1 THAP4 THAP5 THAP6 THAP7 THAP7-AS1 THAP8 THAP9 THAP9-AS1 THBD THBS1 THBS3 THBS3-AS1 THBS4 THBS4-AS1 THEM4 THEM6 THEMIS2
THG1L THNSL1 THNSL2 THOC1 THOC2 THOC5 THOC7 THOP1 THRA THRAP3 THRB THSD1 THSD4 THSD4-AS1 THSD7A THTPA THUMPD1 THUMPD2 THUMPD3 THUMPD3-AS1 THY1 THYN1 TIA1 TIAL1 TIAM1
TIAM1-AS1 TIAM2 TICAM1 TICAM2 TICRR TIGAR TIGD1 TIGD2 TIGD3 TIGD4 TIGD5 TIGD6 TIGD7 TIGIT TIMCC TIMELESS TIMM10 TIMM10B TIMM13 TIMM17A TIMM17B TIMM21 TIMM22 TIMM23B TIMM29
TIMM44 TIMM50 TIMM8A TIMM9 TIMMDC1 TIMP1 TIMP2 TIMP3 TIMP4 TINAGL1 TINF2 TIPARP TIPE1 TIPE3 TIPIN TIRAP TIRAP-AS1 TJAP1 TJP1 TJP2 TJP3 TK1 TK2 TKFC TKT
TLCD1 TLCD2 TLCD3A TLCD3B TLCD4 TLCD4-RWDD3 TLCD5 TLDC2 TLE1 TLE1-DT TLE2 TLE3 TLE4 TLE5 TLE6 TLK1 TLK2 TLL1 TLL2 TLN1 TLN2 TLNRD1 TLR4 TLR5 TLX1
TLX1NB TLX3 TM2D1 TM2D2 TM2D3 TM4SF19-AS1 TM4SF4 TM6SF1 TM7SF2 TM7SF3 TM9SF1 TM9SF2 TM9SF3 TM9SF4 TMA16 TMA7 TMBIM1 TMBIM4 TMBIM6 TMC1 TMC3 TMC4 TMC5 TMC6 TMC7
TMC8 TMCC1 TMCC1-DT TMCC2 TMCC3 TMCO1 TMCO2 TMCO4 TMCO6 TMED1 TMED10 TMED2 TMED3 TMED4 TMED5 TMED6 TMED7 TMED7-TICAM2 TMED8 TMED9 TMEFF1 TMEFF2 TMEM100 TMEM101 TMEM102
TMEM105 TMEM106A TMEM106B TMEM106C TMEM107 TMEM108 TMEM109 TMEM109-DT TMEM11 TMEM11-DT TMEM116 TMEM117 TMEM120A TMEM120B TMEM121 TMEM121B TMEM123 TMEM123-DT TMEM126A TMEM126B TMEM127 TMEM128 TMEM129 TMEM130 TMEM131
TMEM131L TMEM132A TMEM132B TMEM132D-AS1 TMEM132E TMEM132E-DT TMEM134 TMEM135 TMEM138 TMEM139 TMEM141 TMEM143 TMEM144 TMEM145 TMEM147 TMEM147-AS1 TMEM14A TMEM14B TMEM14B-DT TMEM14C TMEM150A TMEM150B TMEM150C TMEM154 TMEM158
TMEM161A TMEM161B TMEM161B-DT TMEM163 TMEM164 TMEM165 TMEM167A TMEM167B TMEM167B-DT TMEM168 TMEM169 TMEM170A TMEM170B TMEM171 TMEM175 TMEM177 TMEM178A TMEM178B TMEM179 TMEM179B TMEM18 TMEM18-DT TMEM181 TMEM182 TMEM183A
TMEM184A TMEM184B TMEM184C TMEM185A TMEM185B TMEM186 TMEM187 TMEM191A TMEM191B TMEM191C TMEM192 TMEM198 TMEM198B TMEM200A TMEM200B TMEM200C TMEM201 TMEM203 TMEM205 TMEM208 TMEM209 TMEM214 TMEM216 TMEM217 TMEM218
TMEM219 TMEM220 TMEM220-AS1 TMEM221 TMEM222 TMEM223 TMEM225B TMEM229A TMEM229B TMEM230 TMEM231 TMEM232 TMEM233 TMEM234 TMEM237 TMEM238L TMEM242 TMEM243 TMEM245 TMEM248 TMEM25 TMEM250 TMEM253 TMEM254 TMEM255A
TMEM255B TMEM256 TMEM258 TMEM259 TMEM26 TMEM260 TMEM263 TMEM263-DT TMEM265 TMEM266 TMEM267 TMEM268 TMEM269 TMEM272 TMEM273 TMEM274P TMEM30A-DT TMEM35B TMEM37 TMEM38A TMEM38B TMEM39A TMEM39B TMEM40 TMEM41A
TMEM41B TMEM42 TMEM44 TMEM45A TMEM45B TMEM47 TMEM50A TMEM50B TMEM51 TMEM51-AS1 TMEM52 TMEM52B TMEM53 TMEM54 TMEM59 TMEM59L TMEM60 TMEM62 TMEM63B TMEM63C TMEM64 TMEM65 TMEM67 TMEM68 TMEM69
TMEM70 TMEM72 TMEM72-AS1 TMEM74 TMEM74B TMEM78 TMEM79 TMEM80 TMEM82 TMEM86A TMEM87A TMEM87B TMEM88 TMEM8B TMEM9 TMEM91 TMEM92 TMEM92-AS1 TMEM94 TMEM97 TMEM98 TMEM9B TMF1 TMLHE TMOD1
TMOD2 TMOD3 TMOD4 TMPO TMPO-AS1 TMPPE TMPRSS12 TMPRSS13 TMPRSS3 TMPRSS5 TMPRSS9 TMSB10 TMSB15A TMSB15B TMSB4X TMSB4XP4 TMT1A TMT1B TMTC1 TMTC2 TMTC3 TMTC4 TMUB1 TMUB2 TMX1
TMX2 TMX2-CTNND1 TMX3 TMX4 TNC TNFAIP1 TNFAIP2 TNFAIP3 TNFAIP8 TNFRSF10B TNFRSF10C TNFRSF10D TNFRSF11A TNFRSF12A TNFRSF13B TNFRSF17 TNFRSF19 TNFRSF1A TNFRSF21 TNFRSF25 TNFRSF8 TNFRSF9 TNFSF10 TNFSF12 TNFSF12-TNFSF13
TNFSF13 TNFSF13B TNFSF15 TNIK TNIP1 TNIP2 TNK1 TNK2 TNKS TNKS2 TNKS2-DT TNNC2 TNNI3 TNNT1 TNNT2 TNPO1 TNPO2 TNPO3 TNRC18 TNRC6A TNRC6B TNRC6C TNRC6C-AS1 TNS1 TNS1-AS1
TNS2 TNS2-AS1 TNS3 TNS4 TNXB TOB1 TOB1-AS1 TOB2 TOE1 TOGARAM1 TOGARAM2 TOLLIP TOLLIP-DT TOM1 TOM1L1 TOM1L2 TOMM20 TOMM20L TOMM22 TOMM34 TOMM40 TOMM40L TOMM6 TOMM7 TOMM70
TONSL TOP1 TOP1MT TOP2A TOP2B TOP3A TOP3B TOP6BL TOPBP1 TOR1A TOR1AIP1 TOR1AIP2 TOR1B TOR2A TOR3A TOX TOX-DT TOX2 TOX3 TOX4 TP53 TP53BP1 TP53BP2 TP53I11 TP53I13
TP53I3 TP53INP1 TP53INP2 TP53RK TP53TG1 TP53TG3GP TP53TG5 TP73 TP73-AS2 TPBG TPBGL TPCN1 TPCN2 TPD52 TPD52L1 TPD52L2 TPGS1 TPGS2 TPH2 TPI1 TPI1P2 TPK1 TPM1 TPM2 TPM3
TPM3P9 TPM4 TPMT TPO TPP1 TPP2 TPPP TPPP2 TPPP3 TPR TPRA1 TPRG1 TPRG1L TPRKB TPRN TPRX1 TPSAB1 TPSD1 TPSP2 TPST1 TPST2 TPST2P1 TPT1 TPTE2-AS1 TPTEP1
TRA2A TRA2B TRABD TRABD-AS1 TRABD2B TRAC TRADD TRAF1 TRAF2 TRAF3 TRAF3IP2 TRAF3IP2-AS1 TRAF3IP3 TRAF4 TRAF5 TRAF6 TRAF7 TRAFD1 TRAIP TRAJ24 TRAJ35 TRAJ39 TRAJ45 TRAJ46 TRAJ49
TRAJ56 TRAJ57 TRAJ7 TRAJ9 TRAK1 TRAK2 TRAM1 TRAM1L1 TRAM2 TRAM2-AS1 TRAP1 TRAPPC1 TRAPPC10 TRAPPC11 TRAPPC12 TRAPPC13 TRAPPC14 TRAPPC2 TRAPPC2L TRAPPC3 TRAPPC4 TRAPPC5 TRAPPC6A TRAPPC6B TRAPPC8
TRAPPC9 TRAV8-1 TRBD1 TRBJ1-1 TRBJ1-2 TRBV5-1 TRBV5-6 TRBV7-2 TRBV7-3 TRBV7-5 TRCR1 TRD-AS1 TRDMT1 TRERF1 TREX1 TRGV1 TRGV10 TRGV5P TRGV7 TRHDE TRIAP1 TRIB1 TRIB2 TRIB3 TRIM11
TRIM11-AS1 TRIM13 TRIM14 TRIM16 TRIM2 TRIM21 TRIM23 TRIM24 TRIM25 TRIM26 TRIM27 TRIM28 TRIM29 TRIM3 TRIM31 TRIM32 TRIM33 TRIM35 TRIM36 TRIM37 TRIM38 TRIM39 TRIM4 TRIM41 TRIM43CP
TRIM44 TRIM45 TRIM46 TRIM47 TRIM5 TRIM52 TRIM55 TRIM56 TRIM59 TRIM59-IFT80 TRIM6 TRIM62 TRIM65 TRIM67 TRIM68 TRIM69 TRIM7 TRIM8 TRIM9 TRIML2 TRIO TRIOBP TRIP10 TRIP12 TRIP13
TRIP4 TRIP6 TRIQK TRIR TRIT1 TRMO TRMT1 TRMT10A TRMT10B TRMT10C TRMT11 TRMT112 TRMT13 TRMT1L TRMT2A TRMT2B TRMT44 TRMT5 TRMT6 TRMT61A TRMT61B TRMT9B TRMU TRNAU1AP TRNP1
TRNT1 TRO TROAP TRPA1 TRPC1 TRPC3 TRPC4 TRPC4AP TRPC7 TRPM3 TRPM4 TRPM6 TRPM7 TRPM8 TRPS1 TRPT1 TRPV2 TRPV3 TRPV4 TRUB1 TRUB2 TSACC TSC1 TSC2 TSC22D1
TSC22D1-AS1 TSC22D2 TSC22D3 TSC22D4 TSEN15 TSEN2 TSEN34 TSEN54 TSFM TSG101 TSGA10 TSHR TSHZ1 TSHZ2 TSHZ3 TSKU TSKU-AS1 TSLIG1 TSLIG2 TSLIG3B TSLIG3C TSLP TSN TSNARE1 TSNAX
TSNAX-DISC1 TSNAX-DT TSNAXIP1 TSPAN1 TSPAN10 TSPAN11 TSPAN12 TSPAN13 TSPAN14 TSPAN15 TSPAN17 TSPAN19 TSPAN2 TSPAN3 TSPAN31 TSPAN32 TSPAN33 TSPAN4 TSPAN5 TSPAN7 TSPAN9 TSPEAR-AS1 TSPO TSPY26P TSPYL2
TSPYL4 TSR1 TSR2 TSR3 TSSC4 TSSK3 TSSK6 TST TSTD1 TSTD2 TTBK1 TTBK2 TTC12 TTC12-DT TTC13 TTC14 TTC14-DT TTC16 TTC17 TTC19 TTC21A TTC21B TTC23 TTC23L TTC23L-AS1
TTC27 TTC28 TTC28-AS1 TTC29 TTC3 TTC31 TTC32 TTC33 TTC34 TTC36-AS1 TTC38 TTC39A TTC39B TTC39C TTC4 TTC41P TTC5 TTC6 TTC7A TTC7B TTC8 TTC9 TTC9-DT TTC9C TTF1
TTF2 TTI1 TTI2 TTK TTL TTLL1 TTLL11 TTLL11-IT1 TTLL12 TTLL13 TTLL3 TTLL4 TTLL5 TTLL6 TTLL7 TTLL8 TTLL9 TTN TTPAL TTYH1 TTYH2 TTYH3 TUB TUBA1A TUBA1B
TUBA1C TUBA4A TUBA8 TUBAP4 TUBB TUBB2A TUBB2B TUBB3 TUBB4A TUBB4B TUBB4BP1 TUBB6 TUBB8B TUBBP1 TUBBP9 TUBD1 TUBE1 TUBG1 TUBG2 TUBGCP2 TUBGCP3 TUBGCP4 TUBGCP5 TUBGCP6 TUFM
TUFT1 TUG1 TULP2 TULP3 TULP4 TUNAR TUSC1 TUSC3 TUT1 TUT4 TUT7 TVP23B TVP23C TVP23C-CDRT4 TWF1 TWF2 TWF2-DT TWIST1 TWIST2 TWNK TWSG1 TWSG1-DT TXLNA TXLNB TXLNG
TXN TXN2 TXNDC11 TXNDC12 TXNDC15 TXNDC16 TXNDC17 TXNDC5 TXNDC9 TXNIP TXNL1 TXNL4A TXNL4B TXNRD1 TXNRD2 TXNRD3 TYK2 TYMS TYRO3 TYSND1 TYW1 TYW1B TYW2 TYW3 TYW5
TZMP1 U2AF1L4 U2AF2 U2SURP U2SURP-AS1 U47924.2 U6 U62317.1 U62317.2 U73169.1 UACA UAP1 UAP1L1 UBA1 UBA2 UBA3 UBA5 UBA52 UBA6 UBA6-DT UBA7 UBAC1 UBAC2 UBAC2-AS1 UBALD1
UBALD2 UBAP1 UBAP2 UBAP2L UBB UBC UBE2A UBE2B UBE2C UBE2D1 UBE2D2 UBE2D3 UBE2D4 UBE2E1 UBE2E2 UBE2E2-DT UBE2E3 UBE2F UBE2F-SCLY UBE2FP3 UBE2G1 UBE2G2 UBE2H UBE2I UBE2J1
UBE2J2 UBE2K UBE2L3 UBE2L5 UBE2L6 UBE2M UBE2N UBE2O UBE2Q1 UBE2Q2 UBE2Q2P1 UBE2Q2P12 UBE2Q2P13 UBE2R2 UBE2S UBE2U UBE2V1 UBE2V1P4 UBE2V2 UBE2W UBE2Z UBE3A UBE3B UBE3C UBE3D
UBE4A UBE4B UBFD1 UBIAD1 UBL3 UBL4A UBL5 UBL7 UBL7-DT UBN1 UBN2 UBOX5 UBOX5-AS1 UBP1 UBQLN1 UBQLN1-AS1 UBQLN2 UBQLN4 UBR1 UBR2 UBR3 UBR4 UBR5 UBR7 UBTD1
UBTD2 UBTF UBXN10 UBXN11 UBXN2A UBXN2B UBXN4 UBXN6 UBXN7 UBXN8 UCHL1 UCHL1-DT UCHL5 UCK1 UCK2 UCKL1 UCKL1-AS1 UCN2 UCP2 UEVLD UFC1 UFD1 UFD1-AS1 UFL1 UFM1
UFSP1 UFSP2 UGCG UGDH UGDH-AS1 UGGT1 UGP2 UGT1A11P UGT1A5 UGT1A6 UGT3A2 UGT8 UHMK1 UHRF1 UHRF2 UIMC1 ULBP1 ULBP2 ULBP3 ULK1 ULK2 ULK3 ULK4 UMPS UNC119
UNC119B UNC13A UNC13B UNC13D UNC45A UNC50 UNC5A UNC5B UNC5B-AS1 UNC5C UNC5CL UNC5D UNC79 UNC80 UNC93B1 UNCX UNG UNK UNKL UNKL-AS1 UPF1 UPF2 UPF3A UPF3B UPK1A
UPK2 UPP1 UPP2 UQCC1 UQCC2 UQCC4 UQCC5 UQCC6 UQCR10 UQCR11 UQCRB UQCRB-AS1 UQCRBP3 UQCRC1 UQCRC2 UQCRFS1-DT UQCRH UQCRHP4 UQCRQ URAHP URB1 URB2 URGCP URGCP-MRPS24 URI1
URM1 UROD UROS USB1 USE1 USF1 USF2 USF3 USH1C USHBP1 USO1 USP1 USP10 USP11 USP12 USP13 USP14 USP15 USP16 USP18 USP19 USP2 USP2-AS1 USP20 USP21
USP22 USP24 USP25 USP27X USP27X-DT USP28 USP29 USP3 USP3-AS1 USP30 USP31 USP32 USP33 USP34 USP34-DT USP35 USP36 USP37 USP38 USP38-DT USP39 USP4 USP40 USP42 USP43
USP44 USP45 USP46 USP46-DT USP47 USP48 USP49 USP5 USP50 USP51 USP53 USP54 USP6NL USP6NL-AS1 USP7 USP8 USP9X USPL1 UST UTF1 UTP11 UTP14A UTP15 UTP18 UTP20
UTP25 UTP3 UTP4 UTP6 UTRN UTS2 UTS2B UVRAG UVSSA UXS1 UXT UXT-AS1 VAC14 VAMP1 VAMP2 VAMP3 VAMP4 VAMP7 VAMP8 VANGL1 VANGL2 VAPA VAPB VARS1 VARS2
VASH1 VASH2 VASP VAT1 VAT1L Vault Vault-3 VAV1 VAV2 VAV3 VAX2 VBP1 VCAN VCF1 VCF2 VCL VCP VCPIP1 VCPKMT VDAC1 VDAC2 VDAC3 VDR VEGFA VEGFB
VEGFC VESTAR VEZF1 VEZT VGF VGLL2 VGLL3 VGLL4 VILL VIM VIM-AS1 VIM2P VIPAS39 VIPR1 VIPR2 VIRMA VIRMA-DT VKORC1 VKORC1L1 VLDLR VLDLR-AS1 VMA12 VMA21 VMAC VMP1
VN1R1 VN1R13P VN1R5 VOPP1 VPS11 VPS13A VPS13B VPS13B-DT VPS13C VPS13D VPS16 VPS18 VPS25 VPS26A VPS26B VPS26C VPS28 VPS29 VPS33A VPS33B VPS33B-DT VPS35 VPS35L VPS36 VPS37A
VPS37B VPS37C VPS37D VPS39 VPS45 VPS4A VPS4B VPS50 VPS51 VPS51P10 VPS51P18 VPS52 VPS53 VPS54 VPS72 VPS8 VPS9D1 VPS9D1-AS1 VRK1 VRK2 VRK3 VRTN VSIG10 VSIG10L VSIR
VSNL1 VSTM2A VSTM2B VSTM2B-DT VSTM2L VSTM4 VSX1 VTA1 VTI1A VTI1B VTN VTRNA1-1 VTRNA1-2 VTRNA1-3 VTRNA2-1 VWA1 VWA2 VWA3B VWA5B1 VWA5B2 VWA7 VWA8 VWA8-AS1 VWCE VWDE
VXN WAC WAPL WAPL-DT WARS1 WARS2 WARS2-AS1 WAS WASF1 WASF2 WASF3 WASH3P WASH6P WASHC2A WASHC2C WASHC2FP WASHC3 WASHC4 WASHC5 WASL WASL-DT WBP1 WBP11 WBP2 WBP4
WDCP WDFY1 WDFY2 WDFY3 WDFY3-AS2 WDFY4 WDHD1 WDPCP WDR1 WDR11 WDR11-DT WDR12 WDR13 WDR17 WDR18 WDR19 WDR20 WDR24 WDR25 WDR26 WDR27 WDR31 WDR33 WDR35-DT WDR36
WDR37 WDR38 WDR4 WDR41 WDR43 WDR44 WDR45 WDR45B WDR46 WDR47 WDR48 WDR49 WDR5 WDR53 WDR54 WDR55 WDR59 WDR5B WDR5B-DT WDR6 WDR62 WDR64 WDR7 WDR70 WDR73
WDR74 WDR75 WDR76 WDR77 WDR81 WDR82 WDR83 WDR83OS WDR86 WDR86-AS1 WDR87 WDR87BP WDR89 WDR90 WDR91 WDR93 WDSUB1 WDTC1 WEE1 WEE2-AS1 WEE2P1 WFDC2 WFDC21P WFDC3 WFS1
WHAMM WHAMMP4 WHR1 WHRN WHSC1L2P WIF1 WIPF1 WIPF2 WIPF3 WIPI1 WIPI2 WIZ WLS WNK1 WNK2 WNK3 WNK4 WNT1 WNT10A WNT10B WNT11 WNT16 WNT2 WNT2B WNT3
WNT4 WNT5A WNT5A-AS1 WNT5B WNT6 WNT7A WNT7B WNT8A WNT9A WNT9B WRAP53 WRAP73 WRN WRNIP1 WSB1 WSB2 WSCD1 WSCD2 WT1 WT1-AS WTAP WTIP WWC1 WWC2 WWC2-AS2
WWC3 WWOX WWP1 WWP1-AS1 WWP2 WWTR1 WWTR1-AS1 XAB2 XAGE3 XAGE5 XBP1 XCL2 XIAP XIRP1 XIST XKR4 XKR4-AS1 XKR5 XKR6 XKR7 XKR9 XKRX XNDC1N XPA XPC
XPNPEP1 XPNPEP3 XPO1 XPO4 XPO5 XPO6 XPO7 XPOT XPOTP1 XPR1 XRCC1 XRCC2 XRCC3 XRCC4 XRCC5 XRCC6 XRN1 XRN2 XRRA1 XTBD1 XXYLT1 XXYLT1-AS1 XYLB XYLT1 XYLT2
YAE1 YAE1-DT YAF2 YAP1 YAP1-DT YARS1 YARS2 YBEY YBX1 YBX2 YBX3 YDJC YEATS2 YEATS4 YES1 YIF1A YIF1B YIPF1 YIPF2 YIPF3 YIPF4 YIPF5 YIPF6 YIPF7 YJU2
YJU2B YKT6 YLPM1 YME1L1 YOD1 YPEL1 YPEL2 YPEL3 YPEL3-DT YPEL4 YPEL5 YRDC YTHDC1 YTHDC2 YTHDF1 YTHDF2 YTHDF3 YTHDF3P1 YWHAB YWHAE YWHAEP4 YWHAEP7 YWHAG YWHAH YWHAH-AS1
YWHAQ YWHAZ YY1 YY1AP1 Y_RNA Z82214.1 Z82244.2 Z93241.1 Z93930.2 Z94721.1 Z95114.4 Z97200.1 Z97653.1 Z98752.4 Z98884.1 Z99572.1 Z99774.1 Z99916.1 Z99943.1 ZACN ZAR1L ZBBX ZBED1 ZBED11 ZBED2
ZBED3 ZBED3-AS1 ZBED4 ZBED5 ZBED5-AS1 ZBED6 ZBED8 ZBED8L ZBTB1 ZBTB10 ZBTB11 ZBTB11-AS1 ZBTB12 ZBTB14 ZBTB16 ZBTB17 ZBTB18 ZBTB2 ZBTB20 ZBTB20-AS4 ZBTB22 ZBTB24 ZBTB25 ZBTB26 ZBTB33
ZBTB34 ZBTB35 ZBTB37 ZBTB38 ZBTB39 ZBTB4 ZBTB40 ZBTB41 ZBTB42 ZBTB43 ZBTB44 ZBTB44-DT ZBTB45 ZBTB46 ZBTB48 ZBTB49 ZBTB5 ZBTB6 ZBTB7A ZBTB7B ZBTB7C ZBTB8A ZBTB9 ZC2HC1A ZC2HC1C
ZC3H10 ZC3H11A ZC3H12A ZC3H12C ZC3H13 ZC3H14 ZC3H15 ZC3H18 ZC3H3 ZC3H4 ZC3H6 ZC3H7A ZC3H7B ZC3HC1 ZC4H2 ZCCHC10 ZCCHC12 ZCCHC14 ZCCHC17 ZCCHC18 ZCCHC2 ZCCHC24 ZCCHC4 ZCCHC7 ZCCHC8
ZCRB1 ZCWPW1 ZCWPW2 ZDBF2 ZDHHC1 ZDHHC11 ZDHHC11B ZDHHC12 ZDHHC13 ZDHHC14 ZDHHC16 ZDHHC17 ZDHHC18 ZDHHC2 ZDHHC20 ZDHHC21 ZDHHC22 ZDHHC23 ZDHHC24 ZDHHC3 ZDHHC4 ZDHHC4P1 ZDHHC5 ZDHHC6 ZDHHC7
ZDHHC8 ZDHHC8BP ZDHHC9 ZEB1 ZEB1-AS1 ZEB2 ZEB2-AS1 ZER1 ZFAND1 ZFAND2A ZFAND2A-DT ZFAND2B ZFAND3 ZFAND3-DT ZFAND4 ZFAND5 ZFAND6 ZFAS1 ZFAT ZFC3H1 ZFHX2 ZFHX3 ZFHX3-AS1 ZFHX4 ZFHX4-AS1
ZFP1 ZFP14 ZFP28 ZFP28-DT ZFP3 ZFP3-DT ZFP30 ZFP36 ZFP36L1 ZFP36L2 ZFP37 ZFP41 ZFP62 ZFP64 ZFP69 ZFP69B ZFP82 ZFP90 ZFP91 ZFPL1 ZFPM1 ZFPM1-AS1 ZFPM2 ZFR ZFTA
ZFTRAF1 ZFX ZFX-AS1 ZFYVE1 ZFYVE16 ZFYVE19 ZFYVE21 ZFYVE26 ZFYVE28 ZFYVE9 ZGPAT ZGRF1 ZHX1 ZHX1-C8orf76 ZHX2 ZHX3 ZIC1 ZIC2 ZIK1 ZIM2-AS1 ZIM3 ZKSCAN1 ZKSCAN2 ZKSCAN2-DT ZKSCAN3
ZKSCAN5 ZKSCAN7 ZKSCAN8 ZMAT1 ZMAT2 ZMAT3 ZMAT4 ZMAT5 ZMIZ1 ZMIZ1-AS1 ZMIZ2 ZMPSTE24 ZMYM1 ZMYM2 ZMYM3 ZMYM4 ZMYM5 ZMYM6 ZMYND10 ZMYND11 ZMYND15 ZMYND19 ZMYND8 ZNF10 ZNF100
ZNF101 ZNF106 ZNF107 ZNF112 ZNF114 ZNF12 ZNF121 ZNF123P ZNF133 ZNF134 ZNF136 ZNF138 ZNF140 ZNF141 ZNF142 ZNF143 ZNF143-AS1 ZNF146 ZNF148 ZNF155 ZNF16 ZNF160 ZNF165 ZNF17 ZNF174
ZNF175 ZNF18 ZNF180 ZNF181 ZNF182 ZNF184 ZNF189 ZNF19 ZNF195 ZNF2 ZNF20 ZNF200 ZNF202 ZNF205 ZNF207 ZNF211 ZNF212 ZNF213 ZNF213-AS1 ZNF214 ZNF215 ZNF217 ZNF219 ZNF22-AS1 ZNF221
ZNF222 ZNF223 ZNF224 ZNF225 ZNF225-AS1 ZNF226 ZNF227 ZNF229 ZNF23 ZNF230 ZNF230-DT ZNF232 ZNF232-AS1 ZNF233 ZNF234 ZNF235 ZNF236 ZNF236-DT ZNF239 ZNF24 ZNF248 ZNF25 ZNF25-DT ZNF250 ZNF251
ZNF252P ZNF254 ZNF256 ZNF26 ZNF260 ZNF263 ZNF264 ZNF266 ZNF267 ZNF268 ZNF271P ZNF274 ZNF276 ZNF277 ZNF28 ZNF280A ZNF280B ZNF280D ZNF281 ZNF282 ZNF283 ZNF284 ZNF285 ZNF286A ZNF286B
ZNF287 ZNF292 ZNF296 ZNF3 ZNF300 ZNF302 ZNF304 ZNF311 ZNF316 ZNF317 ZNF317P1 ZNF318 ZNF319 ZNF320 ZNF321P ZNF322 ZNF324 ZNF324B ZNF326 ZNF329 ZNF331 ZNF333 ZNF334 ZNF335 ZNF337
ZNF337-AS1 ZNF33A ZNF34 ZNF341 ZNF341-AS1 ZNF343 ZNF345 ZNF346 ZNF347 ZNF35 ZNF350 ZNF350-AS1 ZNF354A ZNF354B ZNF354C ZNF358 ZNF362 ZNF365 ZNF367 ZNF37A ZNF37BP ZNF382 ZNF383 ZNF384 ZNF385A
ZNF385C ZNF385D ZNF391 ZNF394 ZNF395 ZNF396 ZNF397 ZNF398 ZNF407 ZNF407-AS1 ZNF408 ZNF41 ZNF410 ZNF414 ZNF416 ZNF417 ZNF419 ZNF420 ZNF423 ZNF425 ZNF426 ZNF426-DT ZNF428 ZNF429 ZNF43
ZNF430 ZNF432 ZNF433 ZNF433-AS1 ZNF436 ZNF436-AS1 ZNF438 ZNF44 ZNF440 ZNF441 ZNF442 ZNF443 ZNF444 ZNF445 ZNF446 ZNF449 ZNF45 ZNF451 ZNF460 ZNF460-AS1 ZNF461 ZNF462 ZNF467 ZNF468 ZNF470
ZNF470-DT ZNF471 ZNF473 ZNF473-AS1 ZNF473CR ZNF48 ZNF480 ZNF483 ZNF485 ZNF486 ZNF487 ZNF488 ZNF490 ZNF496 ZNF497 ZNF500 ZNF503 ZNF503-AS1 ZNF503-AS2 ZNF507 ZNF510 ZNF511 ZNF511-PRAP1 ZNF512 ZNF512B
ZNF513 ZNF514 ZNF516 ZNF516-AS1 ZNF516-DT ZNF517 ZNF518A ZNF519 ZNF521 ZNF524 ZNF525 ZNF526 ZNF527 ZNF528 ZNF528-AS1 ZNF529 ZNF529-AS1 ZNF530 ZNF532 ZNF536 ZNF540 ZNF542P ZNF543 ZNF544 ZNF546
ZNF548 ZNF549 ZNF550 ZNF551 ZNF552 ZNF554 ZNF555 ZNF556 ZNF557 ZNF558 ZNF559 ZNF559-ZNF177 ZNF561 ZNF561-AS1 ZNF562 ZNF564 ZNF565 ZNF566 ZNF566-AS1 ZNF567 ZNF568 ZNF569 ZNF56P ZNF57 ZNF570
ZNF571 ZNF571-AS1 ZNF572 ZNF573 ZNF574 ZNF575 ZNF576 ZNF578 ZNF579 ZNF580 ZNF581 ZNF582 ZNF582-DT ZNF583 ZNF584 ZNF585A ZNF585B ZNF587 ZNF589 ZNF592 ZNF593 ZNF594 ZNF594-DT ZNF596 ZNF598
ZNF599 ZNF600 ZNF606 ZNF606-AS1 ZNF607 ZNF608 ZNF609 ZNF611 ZNF613 ZNF615 ZNF616 ZNF618 ZNF620 ZNF621 ZNF622 ZNF623 ZNF624 ZNF625 ZNF627 ZNF628 ZNF629 ZNF630 ZNF638 ZNF639 ZNF641
ZNF644 ZNF646 ZNF649 ZNF652 ZNF652-AS1 ZNF653 ZNF654 ZNF655 ZNF660 ZNF664 ZNF667 ZNF667-AS1 ZNF668 ZNF672 ZNF674 ZNF674-AS1 ZNF677 ZNF678 ZNF680 ZNF681 ZNF682 ZNF684 ZNF687 ZNF687-AS1 ZNF688
ZNF689 ZNF691 ZNF691-DT ZNF692 ZNF692-DT ZNF695 ZNF696 ZNF697 ZNF699 ZNF7 ZNF70 ZNF700 ZNF701 ZNF702P ZNF703 ZNF704 ZNF706 ZNF709 ZNF71 ZNF710 ZNF710-AS1 ZNF711 ZNF714 ZNF717 ZNF723
ZNF724 ZNF736 ZNF738 ZNF74 ZNF740 ZNF746 ZNF747 ZNF747-DT ZNF75A ZNF75D ZNF76 ZNF761 ZNF764 ZNF765 ZNF766 ZNF767P ZNF768 ZNF77 ZNF770 ZNF771 ZNF773 ZNF774 ZNF775 ZNF778 ZNF778-DT
ZNF780A ZNF780B ZNF781 ZNF782 ZNF783 ZNF784 ZNF786 ZNF787 ZNF789 ZNF790 ZNF791 ZNF792 ZNF793 ZNF793-AS1 ZNF8 ZNF8-DT ZNF8-ERVK3-1 ZNF800 ZNF804B ZNF805 ZNF808 ZNF81 ZNF813 ZNF816 ZNF816-ZNF321P
ZNF818P ZNF821 ZNF823 ZNF826P ZNF827 ZNF829 ZNF83 ZNF830 ZNF833P ZNF836 ZNF837 ZNF839 ZNF84 ZNF84-DT ZNF841 ZNF843 ZNF845 ZNF85 ZNF852 ZNF853 ZNF860 ZNF862 ZNF865 ZNF875 ZNF878
ZNF888 ZNF891 ZNF892 ZNF91 ZNF92 ZNF93 ZNFX1 ZNHIT1 ZNHIT2 ZNRD2 ZNRF1 ZNRF2 ZNRF3 ZNRF3-AS1 ZP3 ZPLD2P ZRANB2 ZRANB2-DT ZRANB3 ZRSR2 ZSCAN10 ZSCAN12 ZSCAN16 ZSCAN16-AS1 ZSCAN18
ZSCAN2 ZSCAN20 ZSCAN21 ZSCAN23 ZSCAN25 ZSCAN26 ZSCAN29 ZSCAN30 ZSCAN31 ZSCAN32 ZSCAN5A ZSCAN5A-AS1 ZSCAN9 ZSWIM1 ZSWIM2 ZSWIM3 ZSWIM4 ZSWIM5 ZSWIM6 ZSWIM7 ZSWIM8 ZSWIM9 ZUP1 ZWILCH ZXDC
ZYG11A ZYG11B ZYX ZYXP1 ZZEF1 ZZZ3
